# hsa-miR-1271-5p

Organism: Homo sapiens
Source: DIANA-TarBase v9

Targets supported by Chimeric fragments (4):
KHSRP, DDX24, CRK, DCUN1D3

Targets supported by Chimeric fragments, HITS-CLIP, PAR-CLIP (1):
SPEN

Targets supported by Chimeric fragments, HITS-CLIP, RNA-Seq (2):
SPIN1, NCKAP1

Targets supported by Chimeric fragments, RNA-Seq (2):
- EVI5 (ecotropic viral integration site 5)
- RPAP3 (RNA polymerase II associated protein 3)

Targets supported by HITS-CLIP (927):
AAK1, AARS1, ABCA1, ABHD14A-ACY1, ABHD2, ABI2, ABL2, ABR, ABRACL, ACLY, ACSL1, ACTN1, ACTN4, ADA2, ADAMTSL1, ADCY6, ADD2, ADGRB1, ADGRB2, ADGRL3, ADISSP, AEBP1, AFF4, AGO2, AKAP1,
AKR1A1, AKT2, ALDH6A1, ALDOA, ALDOC, ALG14, AMER2, AMOTL1, ANK2, ANKFY1, ANKHD1, ANKRD13A, ANKRD27, ANKRD45, ANKRD52, ANLN, ANO8, ANXA6, ANXA7, AP1M1, AP2A1, AP2B1, AP3D1, APAF1, APBB1,
APC2, APLNR, APLP2, APP, ARCN1, ARFGAP2, ARFGAP3, ARHGAP32, ARHGAP39, ARHGAP44, ARHGEF9, ARID3B, ASAH1, ASPNAT, ASXL1, ASXL2, ATF4, ATF7IP, ATL1, ATP10D, ATP1A1, ATP5F1B, ATP6V1G2-DDX39B, ATPAF1, ATRN,
ATXN1, ATXN2, ATXN2L, B4GALNT1, B4GALT5, BAG2, BAG6, BAIAP2, BAIAP3, BBS2, BCL2L2, BDNF, BEX3, BICD2, BICRAL, BIN1, BLMH, BLTP1, BLTP2, BLVRA, BRAF, BRD1, BRINP1, BRPF3, BSN,
BTBD10, BTBD7, BUD13, BUD23, C11orf68, C11orf96, C1QB, C6orf89, C8orf34, CALU, CAMK2B, CAMK2G, CAMSAP1, CAPRIN1, CARMIL1, CARS1, CASK, CBLB, CBX1, CBX6, CCDC124, CCDC126, CCDC71, CCDC85A, CCDC88C,
CCND1, CCNDBP1, CCNL1, CCNT2, CDC37, CDK11B, CDT1, CELF1, CHMP3, CHMP7, CIC, CIPC, CIT, CITED2, CLASP2, CLINT1, CLIP1, CLSTN2, CLTC, CMIP, CNBP, CNOT9, CNTNAP1, CNTNAP2, COA7,
COBL, COCH, COL15A1, COL1A2, COL8A1, COPG1, COPRS, COPZ1, CORO1B, CORO7, CORO7-PAM16, CPEB3, CPEB4, CPSF1, CRB1, CREBBP, CSRP1, CTDSP2, CTNND2, CTTNBP2, CTTNBP2NL, CUL1, CXXC1, DAB2IP, DAPK1,
DBN1, DCAF10, DCAF5, DCC, DCHS1, DCLK1, DDX1, DDX39B, DDX3Y, DENND1A, DENND2B, DGKB, DGKE, DHDDS, DHRS11, DHRS7B, DHX30, DHX35, DHX8, DIDO1, DIP2B, DIP2C, DLAT, DLC1, DLG2,
DLGAP1, DMD, DNAH17, DNAJC21, DNAJC6, DNAJC7, DOCK3, DPYSL2, DPYSL5, DRC1, DST, DUSP8, DYNC1H1, DYNC1LI2, DYNLL2, EDEM1, EFNA5, EFNB2, EIF3C, EIF3CL, EIF4A1, EIF4EBP3, EIF4G2, EIF5B, ELAVL2,
ELK4, ELOVL5, ENAH, ENSG00000198211, ENSG00000244255, ENSG00000256206, ENSG00000256500, ENSG00000258790, ENSG00000260170, ENSG00000264058, ENSG00000264813, ENSG00000267318, ENSG00000268173, ENSG00000283228, ENSG00000283761, ENSG00000283782, ENSG00000284461, ENSG00000285777, ENSG00000285779, ENSG00000286001, ENSG00000286235, ENSG00000288725, ENSG00000288841, ENSG00000288894, ENSG00000290315,
EP300, EPAS1, EPB41L1, EPB41L2, EPHA4, EPHA7, EPN1, EPS8, ERAL1, ERCC1, ESYT1, ESYT2, ETNK1, ETS2, ETV3, EXOC6B, FADS3, FAF2, FAM120C, FAM13C, FAM168A, FAM171A1, FASN, FBN2, FBXL20,
FBXO42, FBXO45, FBXW8, FCGBP, FDFT1, FECH, FGF2, FGFR1, FH, FHDC1, FKBP5, FLII, FLNB, FLRT2, FLRT3, FNBP1, FNDC3A, FNIP1, FOSL2, FOXF2, FOXG1, FOXJ2, FOXO3, FSTL5, FTSJ1,
FUBP1, FUCA2, FYN, FZD6, GABRB1, GABRB2, GAD1, GAD2, GALK2, GANAB, GAP43, GAPDH, GATAD1, GATAD2B, GCAT, GET1, GFM1, GFPT1, GFRA2, GGNBP2, GIGYF2, GIT2, GJC1, GLG1, GLI3,
GLIPR2, GLT8D1, GLUD1, GLUD2, GMEB1, GNAS, GNL1, GNS, GOLGA7, GON4L, GPD1L, GPD2, GPM6A, GPR137C, GPR85, GPRC5B, GRB10, GRIN2B, GRM3, GSN, GTF3C1, GUCY1B1, GUK1, H1-0, H1-2,
H2BC12, H2BC7, H4C2, H4C5, H4C9, HACD3, HACL1, HCN4, HDAC7, HDLBP, HEBP1, HECTD1, HECTD4, HELZ, HERC1, HERC2, HHIP, HIPK3, HIVEP3, HMBOX1, HMGA1, HNRNPK, HNRNPLL, HNRNPUL1, HPCAL1,
HS6ST2, HSPA12A, HSPA1A, HSPA1B, HSPA2, HSPA8, HSPA9, HSPG2, HYCC2, ID3, IFI30, IFIH1, IFT172, IFT70A, IGF1R, IK, INPP4A, INPP5A, INTS4, INTU, IPO5, IRS1, ITGA7, ITGB2, ITGB4,
ITGB8, ITPR1, ITSN2, JAG1, JPT1, JUN, JUND, KALRN, KAT6B, KBTBD4, KCNA1, KCNB2, KCNJ12, KCNMB4, KCNQ2, KCNQ5, KCNV1, KCTD16, KDM3A, KDM5C, KHDC4, KIAA0513, KIAA0930, KIAA1549L, KIAA1586,
KIDINS220, KIF1B, KIF5A, KLF4, KLHDC2, KLHL22, KMT2A, KMT2D, L1CAM, LAMA5, LAMB2, LAMTOR1, LANCL1, LARP1, LARP4B, LAS1L, LDB2, LDB3, LDLR, LDLRAD4, LENG8, LIG3, LIX1L, LMTK2, LNPEP,
LOC112694756, LONRF2, LPL, LRP1, LRRC36, LRRC4, LRRC7, LSR, LTAP1, LTBP3, LUZP1, LYST, MAGED1, MAGI1, MAGI2, MAGI3, MAOB, MAP1A, MAP1B, MAP2, MAP2K1, MAP2K4, MAP4, MAP4K4, MAP6,
MAPK14, MAPK1IP1L, MARCKS, MARCKSL1, MBD1, MBIP, MCF2L2, MCFD2, MCM3, MCM4, MCM8, MDN1, MED12, MED12L, MED29, MEF2D, METTL3, MGA, MGAT4A, MKKS, MKNK2, MLLT6, MMS19, MOBP, MPI,
MPRIP, MRAS, MRPS34, MTMR1, MTMR3, MTOR, MYCBP2, MYDGF, MYH10, MYH7, MYH9, MYL6, MYO5A, MYO6, MYO9B, MYOM1, NACAD, NALCN, NAXD, NBAS, NBEA, NCEH1, NCKAP5, NCOR1, NCOR2,
NDRG4, NDUFB10, NELL2, NEO1, NEXMIF, NFE2L1, NFIA, NFX1, NIPSNAP2, NLGN3, NMT2, NOL4, NOP56, NOTCH2, NOTCH3, NOVA1, NPHP3-ACAD11, NPTX1, NPTX2, NRAP, NRXN1, NRXN2, NSD2, NSMCE3, NUDT3,
NUP160, OAZ2, OGA, OGT, ONECUT2, OXSM, P2RY12, P2RY6, P4HA2, PABPC4, PAG1, PAICS, PALLD, PAM, PAMR1, PAPOLG, PAPSS1, PARG, PAWR, PBX2, PCCB, PCDH19, PCDH8, PCGF3, PCM1,
PCYT2, PDCD6IP, PDHA1, PDHB, PDIK1L, PDLIM3, PEA15, PER2, PEX5, PFDN6, PGAP4, PGK1, PHACTR1, PHAF1, PHB2, PHF14, PHF21A, PHF21B, PIGG, PIK3R4, PITHD1, PITPNM1, PKD2, PKP4, PLAGL1,
PLCB3, PLEKHA1, PLEKHA6, PLEKHH1, PLOD2, PLXNA3, PLXNB3, PMEPA1, PNMA8A, PNPLA2, PNPO, PNRC1, POLDIP2, POLE, POLH, POLR3A, POU2F1, PPHLN1, PPM1F, PPM1G, PPP1R13B, PPP1R9B, PPP2CB, PPP3CB, PPP6R3,
PRAG1, PREP, PRICKLE2, PRKCB, PRKDC, PRORP, PRPF19, PRPSAP2, PRR12, PRRC2A, PRRC2B, PRRC2C, PRSS22, PSAP, PSMC3, PSMD10, PSMD3, PSMG1, PSMG2, PTPN1, PTPN9, PTPRB, PTPRD, PTPRM, PTPRN,
PTPRN2, PTPRZ1, PUM1, PWP1, RAB14, RAB3GAP1, RAB7A, RAB9B, RABEP1, RABGEF1, RABL3, RAD50, RANBP1, RAPGEF2, RAPGEF5, RBFOX1, RBFOX2, RBM14, RBM39, RBX1, REV1, RFX3, RGL1, RGMA, RGS3,
RHOB, RIDA, RIMKLB, RIMS2, RIOX1, RLIM, RNASEH1, RNASEK, RNF103, RNF103-CHMP3, RNF130, RNF138, RNF181, RNF19B, RNF214, RNF24, ROBO1, RPL11, RPL34, RPL35A, RPL36AL, RPL37, RPS10-NUDT3, RPS21, RPS27A,
RPS6KB1, RUSC2, RYR2, SAE1, SALL2, SAMD4A, SAR1A, SCAF11, SCD, SCN5A, SCN8A, SCPEP1, SCRN1, SDF2L1, SDHA, SECISBP2L, SEMA5A, SENP3-EIF4A1, SEPHS2, SEPTIN3, SERF2, SESTD1, SETD2, SF3B3, SF3B6,
SFSWAP, SGMS1, SH2B3, SH3GL1, SH3PXD2A, SHC1, SHROOM3, SHTN1, SIAH3, SIDT2, SIN3B, SIRT6, SLC12A4, SLC12A5, SLC16A7, SLC20A1, SLC24A2, SLC25A16, SLC26A4, SLC38A7, SLC39A1, SLC44A2, SLC4A10, SLC4A4, SLC4A8,
SLC61A1, SLC6A17, SLC71A1, SLC7A1, SLC9A6, SLCO3A1, SLF2, SLIT1, SLIT2, SLITRK4, SLITRK5, SLMAP, SLTM, SMAP1, SMARCA4, SMARCE1, SMG1, SMURF2, SNRPN, SNURF, SOD2, SORBS1, SORT1, SPATA2, SPECC1,
SPG11, SPSB1, SPTAN1, SQOR, SRCIN1, SREK1, SRP68, SRPRB, SRSF4, SSTR2, STAC2, STAM, STARD10, STARD7, STAT5B, STAU1, STIL, STX10, STXBP6, STYXL1, SUGP2, SV2C, SYNM, SYNPO, SYNRG,
SYT16, SYT4, TACC2, TADA1, TADA2B, TALDO1, TATDN3, TBC1D9B, TBK1, TBP, TBR1, TBX3, TCP11L2, TENM1, TERF1, TET2, TFDP1, TFDP2, TFG, TFPI, THRB, TIE1, TIMM44, TJP1, TLL1,
TLN2, TM6SF1, TMED5, TMEFF2, TMEM132D, TMEM144, TMEM150A, TMEM178B, TMEM198, TMEM201, TMEM47, TNFAIP1, TNFRSF21, TNIP1, TNRC18, TNRC6B, TOB2, TOGARAM1, TOP1, TOR1AIP2, TPM3, TRA2A, TRIM2, TRIM44, TRIM9,
TRIP12, TSC1, TSKU, TSPAN1, TSPAN15, TSPYL4, TTC28, TTC39C, TTYH3, TUBA1B, TUBB4B, TXNIP, UBE2E1, UBE3C, UBN2, UBR2, UBXN4, UGT8, ULK2, UNC80, UQCRC2, URM1, USP10, USP22, USP24,
USP32, USP42, USP5, USP9Y, VANGL2, VAPA, VCPIP1, VEZF1, VIPAS39, VLDLR, VMP1, VPS11, VPS13B, VPS16, VPS41, VSTM2A, VSTM2L, VTI1A, VWF, WAC, WARS1, WBP11, WNK1, XAB2, XKR4,
XPO7, XRCC6, YTHDF3, YWHAE, YY1, YY1AP1, ZBTB18, ZBTB44, ZBTB7A, ZC3HC1, ZC4H2, ZCCHC3, ZEB2, ZFAND3, ZFHX3, ZFYVE1, ZKSCAN2, ZKSCAN4, ZMYM4, ZMYND11, ZNF106, ZNF319, ZNF585B, ZNF609, ZNRF3,
ZRANB2, ZSCAN29

Targets supported by HITS-CLIP, PAR-CLIP (33):
SON, COPS7A, TNRC6C, TTN, EEF2, TLN1, ANKHD1-EIF4EBP3, ST7, ASH1L, PLXNA2, PPP1R10, ARRDC4, RCAN1, H3C10, PPP2R1A, ACE, PDCD4, UCK2, DDR1, TNKS, ADCY9, GAB1, HINT3, ATP2A2, NR3C1,
ANKRD17, SPARC, DHCR24, TMTC1, IARS1, MARK3, ZFP36L1, HUWE1

Targets supported by HITS-CLIP, PAR-CLIP, RNA-Seq (14):
- KIF5B (kinesin family member 5B)
- WDR48 (WD repeat domain 48)
- SP3 (Sp3 transcription factor)
- FEM1B (fem-1 homolog B)
- ZNF292 (zinc finger protein 292)
- FMR1 (fragile X messenger ribonucleoprotein 1)
- ADAM10 (ADAM metallopeptidase domain 10)
- MBNL1 (muscleblind like splicing regulator 1)
- MORF4L2 (mortality factor 4 like 2)
- USP15 (ubiquitin specific peptidase 15)
- MSN (moesin)
- SYNCRIP (synaptotagmin binding cytoplasmic RNA interacting protein)
- CYRIB (CYFIP related Rac1 interactor B)
- ANKRD12 (ankyrin repeat domain 12)

Targets supported by HITS-CLIP, RNA-Seq (262):
ABHD13, ACSL3, ACVR2A, ACY1, ADAM22, ADK, AHCTF1, AKAP11, ANKIB1, ANKRD13C, ANKRD50, ARHGAP21, ARHGAP29, ARID4B, ARL5A, ARPP19, ARRDC3, ASCC3, ASPH, ASXL3, ATG2B, ATM, ATP11B, ATP2B4, ATP6V1C1,
ATP7A, ATXN3, B3GALT2, BHLHE41, BMPR2, BTBD3, C21orf91, CABLES1, CACHD1, CACNA2D1, CAP1, CCDC80, CD164, CDC27, CDH8, CDK6, CEP170, CFB, CHD9, CHIC1, CLVS2, CNN3, CNOT6L, COL1A1, COL3A1,
COL5A1, COPB1, COPS2, CPLX3, CPNE3, CRIM1, CTDSPL2, CUL4B, CUL5, CYRIA, DCP2, DCX, DDAH1, DDHD1, DDX21, DGKH, DLG1, DNAJC25, DPY19L3, DPYD, DZIP1, E2F5, EGFLAM, EIF4EBP2, ENC1,
ERCC6L2, ERO1A, EXOC1, FBN1, FBXO30, FEM1C, FHL1, FMNL2, FN1, FOXO1, FRAS1, FRS2, FRYL, FSTL1, FUT9, FZD3, GNAI3, GNPTAB, GOLGB1, GPHN, GRAMD2B, GTF2H1, GYG1, H2BC8, HBEGF,
HBS1L, HEATR1, HOMER1, HOOK3, HSD17B11, HSP90B1, HSPA14, INPP4B, INPP5F, IREB2, ITFG1, ITGA5, ITGAV, JAZF1, KIF3B, KLF7, KLHL24, KLHL7, KPNB1, LAMC1, LEPR, LMAN1, LMCD1, LMO3, LRP12,
LRP6, LTN1, MAP3K2, MAPK8, MBLAC2, MBOAT2, MEF2A, MFN1, MMADHC, MORF4L1, MSH2, MSL2, MT2A, N4BP2, NAA50, NEK7, NETO2, NIPA1, NOTCH1, NPHP3, NRP1, NRXN3, NUAK1, NUFIP2, NUP43,
OGFRL1, OLA1, OLFML2A, OSBPL8, OXR1, PCGF5, PDCD10, PDGFRA, PHF20L1, PHIP, PI15, PI4K2B, PJA2, PLCL1, PLD5, PLPPR4, PLS3, PLXDC2, PPP4R2, PPP6C, PRKCE, PRP4K, PSD3, PSME4, PTCHD4,
PUM2, PYGL, RAB12, RAB1A, RAB23, RAB30, RAB3C, RAB3GAP2, RAB8B, RAC1, RANBP2, RANBP6, RASSF8, RECK, REPS2, RFX7, RGS4, RHOBTB3, RICTOR, RLF, RMND5A, RNF139, ROCK2, RRAGD, RSF1,
RUNX1T1, SCN3A, SEC62, SENP6, SENP7, SERPINE2, SESN3, SETX, SEZ6L, SGCB, SGIP1, SH3BP5, SH3GLB1, SIKE1, SLC7A2, SNX13, SNX4, SNX7, SOS1, SOX5, SPATS2L, SPRED1, SRP54, SRP72, ST8SIA3,
STXBP5, SUCLA2, SYNPO2, TAGLN, TBC1D4, TCEAL7, TCF12, THOC2, TM9SF3, TMTC2, TNKS2, TNPO1, TNR, TRAPPC8, TSNAX, TUBE1, U2SURP, UBA6, UBE2B, UBE2V2, UBLCP1, UBXN2B, UHMK1, USO1, USP9X,
VAMP3, VAT1, VAT1L, VIM, VPS26A, XPOT, YES1, YIPF4, ZFC3H1, ZNF148, ZNF280D, ZZZ3

Targets supported by PAR-CLIP (121):
MEA1, FOXK2, RNPEP, PURA, ASF1A, PPM1A, PPP2CA, CSNK2A1, MYH13, AGFG1, TMEM170B, LYSMD1, GRSF1, MBD5, PIM3, H1-5, FREM2, LRRIQ1, FNDC3B, ZNF274, WDR3, SMAD7, CCT2, DLG4, ARK2N,
OLIG3, TRIM71, C12orf76, MIIP, CD226, ZIC3, RERE, TUBA1C, ABL1, RPS4X, BAZ1B, UTP20, ETV5, CCSAP, UBN1, CD63, ANKRD28, NOPCHAP1, EXOC4, SPTBN1, IGF2BP2, ARID1A, SLC25A44, AMMECR1, PIP5K1C,
TAF8, COQ8A, CDK4, PKNOX1, KIF1A, FAAH2, ZBTB21, CDC14A, XPO5, RAP1A, NCOA2, GPR174, NSG2, PRDM16, MDH1, ING3, PNISR, RHOU, MYO15A, MACF1, NLGN2, RPS13, CKAP5, HSH2D, HERPUD1,
RSBN1L, H4C8, DYNLT1, DNAH11, RPS8, SULF2, E2F1, RNF113A, HSPA5, ERLIN2, LRRC2, NCOA1, EXOC8, OTULIN, NUAK2, CEP78, TET3, MARK2, SPRED2, CNOT1, EDC3, CSNK1D, UBE2Q1, VKORC1L1, MYO10,
MTF1, MYBL2, SENP1, IKZF3, ZNF462, GMNN, MIER2, KIF22, TP53, TBC1D7, NCAPH, ZNF460, KANSL1, MRPL52, ZNF398, NKRF, ATP5F1D, PTBP2, USP27X, LNX2, XKR6

Targets supported by PAR-CLIP, RNA-Seq (27):
- AASDHPPT (aminoadipate-semialdehyde dehydrogenase-phosphopantetheinyl transferase)
- AHNAK (AHNAK nucleoprotein)
- C1GALT1 (core 1 synthase, glycoprotein-N-acetylgalactosamine 3-beta-galactosyltransferase 1)
- CASP8AP2 (caspase 8 associated protein 2)
- CCP110 (centriolar coiled-coil protein 110)
- CENPE (centromere protein E)
- CERS2 (ceramide synthase 2)
- EIF5 (eukaryotic translation initiation factor 5)
- EPC2 (enhancer of polycomb 2)
- GTF2A1 (general transcription factor IIA subunit 1)
- KRAS (KRas proto-oncogene, GTPase)
- KRIT1 (KRIT1 ankyrin repeat containing)
- LHFPL2 (LHFPL tetraspan subfamily member 2)
- MDM2 (MDM2 proto-oncogene)
- PPP1R12A (protein phosphatase 1 regulatory subunit 12A)
- PRLHR (prolactin releasing hormone receptor)
- RAD23B (RAD23 nucleotide excision repair protein B)
- RBAK (RB associated KRAB zinc finger)
- RCBTB2 (RCC1 and BTB domain containing protein 2)
- REV3L (REV3 like, DNA directed polymerase zeta catalytic subunit)
- SEL1L (SEL1L adaptor subunit of SYVN1 ubiquitin ligase)
- SLC30A7 (solute carrier family 30 member 7)
- TMEM33 (transmembrane protein 33)
- ZBED5 (zinc finger BED-type containing 5)
- ZFAND5 (zinc finger AN1-type containing 5)
- ZNF281 (zinc finger protein 281)
- ZNF639 (zinc finger protein 639)

Targets supported by RNA-Seq (1804):
TGFBR1, ZNF701, FLACC1, ZNF354C, OPA1, MPHOSPH10, CDNF, PTPN12, NUDCD1, MOB1B, CSRNP3, CEMIP, ZMAT1, VBP1, ORC5, PTPN14, DNAJC13, ZMAT3, BMPER, NEDD1, PIGN, CCNG2, FERRY3, ZNF770, PCMTD1,
DHX36, SINHCAF, KLF12, ZNF816, WDR75, CWC27, RB1, IQGAP2, OXSR1, SLK, CFAP97, L3HYPDH, CDH11, PLPBP, AGL, NIPAL4, SLC39A8, UBA3, ARID5B, ZCWPW1, USP1, TRPC1, GCSH, DCN, CAST,
NXT2, NAIP, GREM2, GAREM1, GLIPR1, PICALM, RPRD1A, WRN, DENND10, JMJD1C, PMPCB, SLC18A2, ANKMY2, KCTD12, GRB14, MCTS2, TVP23B, CCNA1, ZNF655, STK38L, CD2AP, FERMT3, RCN2, XIAP, TTC39B,
GPR22, RORA, EMB, MED13, SLC18A1, POT1, HAUS6, OBI1, ADAMTS19, DOCK7, TANK, TMEM263, MORC3, UGCG, RPAP2, WNT5A, PGGHG, LYSMD3, RWDD3, PAN3, UBR1, WDR44, ANKRD1, ART4, CYSTM1,
SPC25, CDC73, UBASH3B, XPNPEP2, AGPAT5, R3HCC1L, DKK2, POLI, SEPTIN11, TRIM22, NT5C3A, BCL11A, PTPRG, KRT18, SLC8A3, TGFB3, CCDC88A, C5orf22, DSTN, NRG1, ARHGAP28, BRIX1, KRR1, DOP1A, FIG4,
MVP, SLC30A6, MIS12, TNFAIP8, AP1S2, LIMS4, THAP12, TOMM20, SCFD1, HAS2, RHOT1, DHX40, MRPL48, MTMR6, PLPPR5, LRRC40, ERI2, CCDC91, ZNF260, POGLUT3, TBPL1, CYP1B1, FHL2, TMEM50B, PAXBP1,
PRCP, POC1B, CBX5, CD44, TMEM126A, RYK, SALL4, RGS2, CEP19, AQP3, RPS6KA5, PSTPIP2, GLCE, SMARCA5, CETN3, SCP2, SMIM13, IPO7, AK6, APOL4, MYL12A, NOX4, TCF7L2, AQR, NEMF,
ENSG00000283563, TGFBI, ST6GAL2, AKR1C3, MED21, RPL7L1, LAMA4, ADAMTS12, SHLD3, MRRF, ABCC3, SLCO1A2, TCEAL6, LYPLAL1, PSMC6, AMN1, CEBPZ, PRDM6, PCYOX1, MTDH, RND3, FGFR1OP2, RUNDC3B, ALPK3, METTL4,
HAT1, TMED7-TICAM2, ECI2, GADD45A, RDH11, MRPL1, NUDT4, SMIM15, MTRF1L, RAB27A, FAM76B, RGS10, TXN, PCDHAC1, CEPT1, PON2, AKAP19, PRKD3, CD38, VEGFD, FAT3, DOCK4, PPP4R3A, MIER3, NUS1,
GLP1R, NANOS1, TTC34, TIPRL, METAP2, RBMS1, TMEM167A, RMI1, GTPBP8, TMEM123, CLDND1, FAP, RAB11A, FASTKD2, SEPTIN10, NCK1, SLC25A40, DGKK, ZBTB8A, CCDC28A, COP1, C9orf72, TTK, LGR5, CMTM6,
TMEM167B, TXNDC9, GASK1B, ZNF624, LIMS1, UFM1, IDE, DDX59, DDHD2, WWP1, PHF3, CCL2, VPS35, WDR5B, ZNF136, ARHGAP26, WIPI1, OSBPL9, MME, FRMD1, ZNF302, STOM, BZW1, ACADSB, MYO1C,
ZNF700, RBM43, NIBAN1, RRP15, ELOVL6, GINM1, B4GALT6, TTC33, FAM184A, TTBK2, ASS1, CALB1, SMC6, ELMOD2, B3GNT5, HSPH1, ADAMTS9, ZFP37, ZNF33A, BNC2, PPIL4, FRMD6, ATL3, TIPARP, DNTTIP2,
MAP2K6, EML5, TRAPPC6B, ZNF600, LAMTOR3, PSG4, SDAD1, UPRT, RAP2B, CTSS, NIPBL, ITGA2, RAB11FIP2, EPB41L4B, OSTC, KCTD9, KITLG, OCIAD1, ASPM, LAMB4, TEX10, CP, GBP4, MTREX, ARHGEF12,
ATAD2B, N4BP2L2, NFE2L3, PTGES3L, FAM216A, LRRC8B, CAVIN1, KLHL5, TRPM7, MOB4, ZNF525, ALDH1L2, BLZF1, TAB3, PAK2, CYTL1, RGS5, SMCHD1, PHKB, SMC3, ICAM1, HACE1, SLC6A12, STRADB, TRPV4,
SYPL1, TGFBR2, ODR4, KCNT2, ZNF418, HECTD2, LMBRD2, SLC7A11, TMEM161B, EPHA6, PPP1R9A, SPOPL, SUB1, ITGA9, TAB2, LTBP1, TSN, ZNF507, FAABTP, SCN4B, TRNT1, NDFIP1, ZNF461, MANEA, PKN2,
DOCK5, LACC1, IFT80, IFT25, CNTNAP3, DCAF17, CRIPT, H2AC6, TBC1D32, TRAPPC13, EEIG2, RASGRP1, TWSG1, STON1, DRGX, FASTKD1, BOD1L1, C18orf54, CRISPLD1, ALKBH8, SH3D19, TRAM1L1, EIF2A, C12orf75, EMC2,
AP3S1, ACAP1, DEPDC1, DNAI4, GCH1, GPR37, FOXN2, GRM7, KCNMA1, CTHRC1, DCLRE1A, MOSPD2, CA5B, CRLF3, SLC11A1, VSTM4, ESCO1, LYPD6, GJA1, CADM1, FAM149B1, EDN1, BTK, SLC38A2, ITM2B,
TSPAN6, COL5A2, SCYL2, PHLDB2, CASD1, LGR4, SERTM1, RHOQ, MOSMO, AZI2, ZNF28, KBTBD3, PANK3, EIF3J, TRPS1, ADD3, PARP14, NTN4, ZDHHC17, MAGEA10, MED14, PIK3C3, TDRD5, LAPTM4A, APPBP2,
ACSL4, GNAT2, MRPL42, SPRY3, EML4, ZNF711, PANK1, SEC24B, SACS, ZNF559, NFYB, TMBIM4, KIF2A, SNAP23, RORB, HPF1, MIGA1, DACT1, ASB9, CSNK1G3, PCMT1, C12orf60, RASSF3, IGDCC4, SMN2,
PCDH17, ITGB1, JRKL, CKAP2, MMP16, PPP3R1, CTXN2, CALM2, IKBIP, DDX60L, PIWIL4, GSAP, REST, CYBRD1, HOATZ, LAYN, PBRM1, RBM27, KCND1, ADAMTS15, TMEM154, RAB39A, TFPI2, ALKBH3, SPAST,
STK17A, ISLR, SOCS4, KCNK1, NR1D2, CIBAR1, STAG2, TOR1AIP1, PAPOLA, LPCAT3, GGTA1, SHLD2, RBPMS, LSAMP, CNTNAP5, PMS1, APOE, APPL1, PUS10, HEG1, PPM1L, CRYAB, ZNF521, SLC4A7, GGT5,
GRIK4, MAP9, GEN1, RAVER2, DOCK1, HNMT, NDFIP2, ETAA1, CDKL2, CCSER2, LIMCH1, KCTD20, MATN3, MTM1, SUMO1, FCHO2, EIF2AK2, ABRAXAS2, ATP2B1, MMUT, MCTP2, DENND6A, DLGAP5, WDR47, IVNS1ABP,
STAT4, SPPL2A, CHST11, PAPSS2, ZUP1, COMMD6, TMEM184C, PRKCH, RABGGTB, ZNF782, ZMYM1, KLHDC10, FKTN, POGLUT1, LRRC8C, CERS6, ATP8B1, FOXI3, TYW3, DPT, EXOC5, GPR158, GDF6, GNG2, GALNT13,
SF3B1, STXBP3, ENPP2, RBM41, FPGT-TNNI3K, SRFBP1, RARS1, YWHAZ, ZNF765, CCDC112, ODF2L, SLC1A1, TAX1BP1, FCRLB, DDR2, CHML, MYOZ2, CWC22, PLAU, CLDND2, SYT2, ZNF836, GABPA, GOLGA4, SLC66A3,
CYP3A5, PJVK, RPL17-C18orf32, NR4A3, ATP1B3, MAP4K3, FAM133B, ZBTB11, CAMK2N1, AP4E1, SETD9, ANXA2, SMC2, TRUB1, HMGCS1, SERPINB8, TNFSF13B, ITGA6, PPP2R3C, UACA, AKAP7, ZNF432, CLDN12, KLHL8, PTGER3,
RGS8, GSPT1, ARHGEF3, LARP4, SEPTIN1, FBXL4, SERINC5, SH3TC2, CD302, FAM171B, KIF21A, GMPR, ANKRD24, RAB18, FNTA, VCAM1, ALG5, ZNF354A, FLVCR2, PCDH18, PAPPA, CEP295, MYSM1, VPS13C, ZFYVE16,
RAD17, FAM8A1, KIAA1217, SNX14, DCAF13, PIGK, ARL8B, TAP1, PGRMC2, CENPC, SP7, ZNF846, GPR155, NLN, DPH3, TSEN15, CEP162, STAU2, EXTL2, TOP2B, ACAP2, REL, COL22A1, THBS1, PDZK1,
C1GALT1C1, KANSL1L, CCDC14, ME2, ZNF385D, ZNF253, TMPRSS6, CNN1, TAPT1, PARP11, SYT14, LIPA, MEST, SLC35A1, FASTKD3, ZNF451, USP53, STK17B, LPCAT2, JKAMP, PP2D1, CPNE4, RAB10, MYO1B, STC2,
NMD3, SOAT1, DCUN1D1, LDAF1, PPP1R27, CCDC90B, XPR1, RBMS3, ANKRD36B, PTBP3, DTWD2, P4HA1, TRAPPC11, PPP2R5E, CEP290, SLC25A24, MFAP3, LCP2, GCFC2, ZNF670, ZBTB6, CCN1, NPIPB2, UNC5D, ITGA4,
HDGFL3, CHM, PPP1R36, TMEM26, YTHDC2, CSE1L, DCUN1D4, CSF1, NAA15, PPARG, IL6ST, SLF1, ITIH5, TNFRSF19, LAMP2, FBXW7, ZNF780A, COL27A1, FAS, SNAPC1, SLC6A15, BIRC3, SRPX, C7, GNG12,
ZNF300, DLD, FAM199X, FAR1, CRYZL1, PCNX4, LRP2BP, C5orf63, CDC50A, SGTB, FXR1, CAPZA1, ITCH, TWF1, TBC1D23, SDC2, STXBP5L, LRRC58, SYT1, KDELR3, ZC3H15, ACTG2, MAN2A1, HLTF, TRMT11,
FAM135A, HERC5, PPP1CC, TMSB4X, FRMPD2, USP34, POLK, PXDC1, MMD, PDE3A, ATG5, SAMTOR, TXK, APC, GTF2H5, PTP4A1, RAPGEF4, APH1B, RIMOC1, CNKSR3, MIER1, MEIOC, RPS6KA6, PAFAH1B2, TAC3,
TGM4, MIOS, LRCH2, CLDN11, TIMP3, CDK7, SYTL5, IL13RA1, CLTRN, IFT88, MFSD1, KLK2, RB1CC1, CNOT7, ZNF280C, CBR4, PLD1, SLC30A1, CNTF, G3BP2, EDNRA, ANO5, ZNF780B, SLC16A11, NFAT5,
CMKLR1, B3GALNT1, CETN2, PROCR, CPD, KCNK9, CGGBP1, SLC39A10, LTBP2, PGAP1, TMEM68, TSLP, ACTR2, ANKRD18B, WWC2, UCHL5, ELAVL4, SH3KBP1, SERPINA5, BCL2, CLMP, RASGRP2, PDE7A, TASOR, PIGP,
ALPK2, ABCE1, THSD7A, SEMA6A, GXYLT1, PRKAA1, ANTXR1, TMBIM6, NTNG2, AK3, CDC42SE2, PRSS35, BNIP2, MBNL2, SH3BGRL, ECT2, CEBPD, ICE2, SLC2A13, FRZB, EIF3E, FOXR2, RAB31, SYF2, MAP3K1,
AMOT, NADK2, APOB, UBE2G1, SEC22B, C1D, UBE2D4, TNFRSF6B, TRIM59, LMBR1, LDAH, ARL14EP, PUM3, SC5D, PROX1, THAP6, BRWD1, ZNF644, UTP23, KCNIP1, AP3B1, EDA2R, JAK2, ZNF322, GCC2,
RRAS2, DTWD1, KBTBD2, RIC1, RAB5A, EVA1A, GDF7, SCRN3, SNAI3, CPEB2, CLHC1, ZNF117, ZFP28, COX7A2L, SMIM32, ZNF22, DBT, UCHL3, RNASEH2B, CYP7B1, THNSL1, NAMPT, CASP8, DISC1, CLDN6,
STX17, GRM1, HTR2B, ZNF888, GTF2H2, MYADM, HIF1A, SUV39H2, C5orf46, KYAT3, LMBRD1, KDM7A, SEPSECS, ITGB3, LOX, AGTR1, PPP2R3A, DERL2, ZMYM5, BRD10, RPF2, POLR1F, DEPDC7, NAA30, NRCAM,
CAPZA2, WDR35, DNAJB14, AP3M1, BBS12, PLBD1, GLIS3, USF3, PRKG1, FAM111A, GOLGA8H, IL3RA, KIAA0825, CCDC171, GPC4, PPEF1, RESF1, PUS7L, ATOH7, SWAP70, ZEB1, ZNF181, KLHL28, COMMD10, C9orf43,
TUT4, LZTFL1, MIB1, ZNF667, ELK3, TCEA1, LRPPRC, ADAMTS5, ERBIN, ZNF10, LYPD6B, IFI44, DNAJC15, AZIN1, MCCC2, DPY19L4, ZNF195, RIF1, CCNG1, NLGN1, MMP2, LRRC17, CTSO, TRIP11, ARSJ,
ARHGAP11A, ADSS2, LRATD2, PSMD12, BMP2, SLC30A9, C20orf144, TMEM67, BCAT1, DIS3, UGGT2, DHX29, EPRS1, HBP1, ZBTB41, ALCAM, SLC45A2, ZBED11, ABRAXAS1, NEBL, ACTR6, UBTD2, CEP85L, EDEM3, IL13RA2,
XRCC4, ETS1, MYRIP, EGR2, NAE1, RWDD4, MYOF, VPS50, ZNF383, C1orf21, SRGAP2C, BMP2K, ARL5B, CCDC39, CMAS, CD58, LUM, MID1, ADAMTS3, TNS3, KCNK6, RPF1, KCNQ3, FAM221B, STAM2,
STMN2, HIBCH, MAP7D3, MBTD1, EPB41L4A, CCDC186, NT5E, WDR41, QSER1, CRYBG3, TTC3, KIAA0040, RAP1GDS1, MAML2, DNAJC22, HSPA4, PDE6B, STK31, TBC1D19, MAMLD1, ID4, PRRG2, ZNF761, GFAP, TNC,
TMX1, ATP11C, ATP6V1D, TBL1XR1, ZNF616, GREM1, SGK1, ARMC10, JPH2, NID1, NKTR, SEC61G, ZNF611, TXNDC16, ANKRD26, ESD, PLXNC1, RBM45, H2BC4, DGKA, RC3H2, TRIL, BICC1, RSL24D1, ZNF112,
TIGAR, AEBP2, INHBA, NRAS, ATOSA, RLN2, TRAM1, ZNF841, BIRC2, CHUK, ZNF83, CEP70, LIX1, LRRN1, VAMP8, SMC5, PTPN4, PRKACB, ZNF638, SLC5A7, FBXL3, TCIM, IFITM3, TNFRSF9, SFMBT2,
DDX60, RIOK3, MOSPD1, SYCP2, SRGAP2B, ULBP3, ADGRL2, RAB2A, ZNF721, COG6, NGF, TSPAN8, PIK3C2A, ZNF91, XPO1, RLIG1, OR4D1, IL15, SERINC1, FAM114A1, MIS18BP1, PXDNL, LIMA1, PNPLA8, MARCHF7,
SLC33A1, FREM1, LMOD1, SKIC3, ZNF334, ERGIC2, BEND6, SOX9, CFL2, MFSD8, CSGALNACT2, SEMA3D, AGPS, CLEC2D, ATE1, POMP, SYNJ2BP, RAP1B, BMPR1B, MGST1, TEX9, SEPTIN7, IER3, CLK1, TGDS,
ACTA2, ZNF654, YPEL5, IGFBP7, PTAR1, SUCLG2, RASA1, LCA5, COL4A1, CREBRF, FCF1, SLC44A1, ATP8A1, ATAD1, OCA2, SLAIN2, MTBP, NSA2, DNAJB9, TPM1, SLC30A4, C6orf52, PLEKHA3, INA, HDIP1,
CHURC1, BDP1, ANXA4, NEK6, BAALC, S100A10, AIMP1, MSH3, PADI2, DNM1L, LHFPL6, SHISA7, OLFML2B, HDAC9, TMEM232, ST6GALNAC3, SMIM10, IL12A, USP25, STK3, ZNF267, HDHD2, GJD2, SSB, ZBTB33,
SMN1, GPC3, LMNTD1, SPDL1, IFITM2, PROS1, SLC25A36, TRAF5, TMEM229A, TATDN1, ARHGAP5, SSPN, CAMK2D, PTGES3, EIF1AX, PCNP, EPS15, NCOA4, INSIG2, BST1, MYLK, GNRHR, CYB5R4, ALG6, SEMA3C,
CLIC4, GLS, SKP2, TGFB2, VPS13A, CD274, B2M, BLTP3B, ZNF189, ZMPSTE24, ATP13A3, CAND1, GNAQ, PFDN4, PRKAB2, RRM2B, HSBP1, NUP54, PDS5B, TAF7L, ACER3, BROX, PALM2AKAP2, PRPF39, RAP2A,
RALGPS2, UBE2K, ZCCHC24, SCAMP1, NDUFAF4, BOLA2-SMG1P6, FGFRL1, GADD45B, DDX18, IMPA1, SYNC, SPRY1, NUDT10, KIAA1143, TOPORS, RUFY3, SBDS, SFT2D1, CELSR1, CREB3L2, IGSF11, EDIL3, SYTL4, LPP, TMX3,
SIRT1, SLC27A6, FSD1L, ANXA3, BRWD3, DNAJC28, OTOR, PCDHAC2, LOXL2, FRMD3, GNAI1, CD47, STRN3, OTUD6B, ZNF808, CMTR2, NPAT, ZHX1, MEGF11, AASDH, SPATA18, FLNC, ABCD2, LRRC4C, PRKAR1A,
HDX, MTIF2, PGGT1B, RECQL, CTBS, NAP1L1, EOGT, ANAPC4, CAPN7, TNFSF4, MINDY3, PDZD8, ZBTB32, ME1, TAOK1, PAPPA2, BCAP29, MTX3, USP16, CAMK4, COLEC12, CLOCK, AGTPBP1, SNX30, NOP58,
TLCD4-RWDD3, METTL25, SPICE1, ZNF564, LIG4, PIAS2, MSANTD3-TMEFF1, ORC4, SAMD8, SLC12A3, TSLIG3B, NIPAL1, LRRC39, TP53INP1, ST3GAL6, ZFP14, MAP3K20, EFR3A, FNBP1L, PSMA4, ZMYM6, MBOAT1, RNPC3, PIBF1, KIAA0408,
IGF2, ATP5F1C, RTN4, LGI1, BCL2A1, TRAF1, GLT8D2, TSACC, PAK1IP1, NFE2L2, WASHC5, SCOC, KAT2B, RBPJ, FKBP14, RILPL2, TCF4, UBE2N, EPM2AIP1, GMFB, SAMD9, HACD4, ORC3, TENT2, MMAA,
DMXL1, COL17A1, AKAP9, CEP15, ANKRD44, DRAM2, GNA13, PLCXD3, GNB4, NR2C1, PLEKHH2, PLCB4, PLK2, PRSS23, BRMS1L, LRIF1, NEDD4, ROCK1, KLHL9, PRKRA, PDE4D, PPP1R3C, DMTF1, C2CD2, FAM117B,
APBB2, BCLAF1, PDLIM1, PNRC2, HTRA1, PIEZO1, RBM34, CPNE9, IL32, CUL2, EPCAM, STARD4, LGALS3, KANTR, BCHE, ITGB5, GNG5, TMEM87B, RIOK2, ZNF596, PAK3, GMPS, ARHGAP12, SKIL, TMCO1,
DEPP1, ESRRG, USP14, BMPR1A, PRPF40A, WASHC4, BRINP2, WDR36, ARL6, GNE, FILIP1L, PIGF, BBIP1, TMEM168, PYROXD1, SLC12A2, SDCBP, RINT1, ARID2, METRNL, CNIH1, IBTK, USP45, SMARCAD1, PBX1,
ATRX, XRN1, IGSF6, CCDC82, TMEM181, MICAL2, GFRA1, FBXO32, UGT3A2, DOCK11, FOSB, PRRX2, AKNAD1, TIMM9, SSC4D, SEC63, ARL6IP1, RERG, INTS13, ZNF480, DAPL1, TMEM106B, ATP6AP2, TNFAIP6, XKRX,
TRIQK, ERAP2, VCAN, MDGA1, EIF3M, DENR, TNNT2, ZBTB1, ZMYM2, SOCS6, METTL24, C2orf76, PPFIBP1, SHOC2, POPDC2, DCTN6, SELENOI, ZNF43, HS3ST2, PPP1R2, RYBP, EPN3, TMEM267, RDH10, RNF152,
DDIAS, CD24, TFRC, GUF1, ARHGAP20, NOTCH2NLC, GGPS1, MATCAP2, PARP9, PGM3, LYRM2, CCPG1, SPRY2, VPS29, DYNC1I1, UMAD1, STK33, NIFK, PPIP5K2, MYOZ1, ZNF484, GOPC, NTRK1, ABAT, ZNF790,
GPNMB, PDGFA, PIK3CA, CAMSAP2, DPYSL3, PAIP2, MSMO1, ESF1, SLC23A1, SH3BGRL2, MATN2, ZFAND1, RASEF, PDS5A, ANK3, FEZ2, CLN5, MAP4K5, OXGR1, MRPS14, TMEM170A, PRKCI, GRAMD1C, TMIGD2, FAM204A,
CHN2, RMDN2, S1PR3, SCGN, DRAM1, PREPL, IQGAP1, SLC35D2, SLC25A46, ABTB3, ATP5MK, PDE5A, ATR, NUDT21, SUCO, KRT80, NEDD9, WSB1, ZNF277, SLC16A4, PPIL3, DEK, CRLS1, ZNF25, AAGAB,
ZNF449, TRIAP1, WDR89, SWT1, TOP2A, SPMIP4, IKBKE, KLHL2, FILIP1, UBE3A, GPRC5A, GALNT1, CCNC, FER, RUFY4, MTERF1, LRRC55, ZNF518A, PAIP1, BST2, ARL15, MTERF3, PIK3AP1, MON2, C2CD5,
NBN, UBE2W, H4C11, QKI, NABP1, SLC5A3, ZNF224, MGP, FBXO11, BRCC3, GRIA3, KPNA3, ANAPC10, MCTS1, CA14, PIGA, ZDHHC20, IMPACT, B3GNT2, ARB2A, METTL9, TMEM45A, SYCP2L, TTC14, DNAJC3,
C6orf62, PCDHB6, MMGT1, SRBD1, TOMM70, DPM1, SCN2A, MAK16, RASA2, PALS2, TBC1D15, ARF4, NEXN, NRG4, SLC35A5, COQ10B, CHMP2B, SLC26A2, UPB1, CPA4, RGS13, HSPA13, DAB1, NQO1, ZNF415,
DIPK1A, TEX15, PHF6, PLPP3, RAB27B, NBPF19, RALB, CORIN, NME7, LSM5, RCHY1, ANKRD6, HIGD1A, MICU2, DPH6, PDE8A, ANO10, SMARCA1, SLITRK6, MAN1A1, TRIM13, FNDC5, BBS10, ZBTB26, DOCK10,
HGF, ACTRT3, THAP9, CCDC146, RNF2, OCLN, NTM, ABCD3, YME1L1, SOS2, ZNF845, CCDC50, DIAPH2, FERMT2, ZNF14, PTEN, TAF1D, ARFGEF1, RASGRF2, RAMP3, CBX3, CDKL5, PLCE1, MYO1G, FPGT,
ERO1B, VPS54, KBTBD8, SLC35B3, BTF3L4, PRTG, JCAD, PRLR, MASP2, GBE1, LEPROTL1, AASS, PPP1CB, SERPINE1, RNF13, MTTP, ZNF697, THAP2, DENND4C, ARHGAP42, TMED10, HS2ST1, ZMYND12, CALD1, RMP64,
CEP126, WARS2, DLX5, IL17RD, ZNF146, S100A11, LIMS3, TMTC3, USP47, DNAJC2, NECAB2, SEMA6D, WWTR1, UGP2, GK, STT3B, FKBP7, MIX23, ANO6, MIXL1, RBIS, TLCD2, C6, GOLT1B, CYP26A1,
KTN1, ANKDD1B, COBLL1, AP5M1, ADAM21, DNAJC10, SELENOF, TG, MKLN1, ADPRM, VAMP7, ABCC4, GNG11, NRP2, ZDHHC2, NF1, LIFR, PDK4, ASNSD1, CRBN, MYNN, MT-ATP8, SVEP1, FAR2, ARHGDIB,
ZDBF2, LYPLA1, TIA1, STK38
